Transcription factor: BARX2 (BARX homeobox 2)
Species: Homo sapiens
Database: ChEA3 tissue library, liver
Content: genes co-expressed with the factor in samples of this tissue

Co-expressed genes (300):
S100A2, IL2RA, TCF3, KLK5, PLAU, NHSL3, MACC1, DUSP4, ZBED10P, AC069513.1, ANXA11, WNT7B, WNT10A, OR10H1, CTD-2105E13.6, SCN5A, B3GNT3, LIPH, MUC20, CHST3, LRRC61, UBE2H, VGLL1, TTLL10, ST14,
LRRN1, LAMB3, RPTN, GPRC5A, PADI1, PGLYRP3, RASAL1, SPNS2, ATP2C2, FTH1, TMPRSS13, MUCL3, ZP3, SLC28A3, LFNG, PRSS22, RAB19, BCL2L1, VDR, DEFB103A, ESYT3, PTPN20CP, ESR1, AGRN, SFN,
IGFL1, SLC60A1, EVPL, MT4, KLK12, CACNG6, ITGA6, MGAT5, MUC20P1, CTB-60B18.17, ADAM21P1, SCGB1D1, WNT9A, CELA3A, C6orf15, CABP7, SPRR1A, LRRC15, GALNT3, LARGE2, ECEL1P2, CCND1, PRSS29P, RNF225, CTB-60B18.15,
PADI6, TSPAN14, TGFA, DEFB103B, MUC4, SECTM1, KRTAP4-3, TNNT2, EEIG1, PAX7, ZNF114, SPRR4, EPHX3, CYSRT1, SPRR2A, KRTAP9-8, NECTIN1, FGFBP1, OR7E62P, CTC-518B2.8, JAG2, KRTAP9-3, RNF39, KLK14, ITGA3,
BCL9L, NGB, QSOX1, SOX2, RP11-1023L17.2, KLK9, NCEH1, ADGRG1, SLC12A7, IFNL2, RNF223, ARHGEF4, PCDH1, WFS1, ADAM15, CICP19, MAPK13, CD2AP, CAPN1, TTC9, USP54, RP11-726G23.11, GRIN1, ZPLD1, CRHR1,
MARK2, KCNS1, XXBAC-BPG248L24.10, CCSER2, DAPK1, KHSRPP1, NRARP, SLURP1, GPR87, C7orf57, TRAV18, CSF1, ARHGAP32, HES5, TMPRSS11E, BICDL2, CST6, HLA-B, LTB, CLIP4, SFTPA2, FGD6, SPTSSB, DOK7, PSG7,
DMBX1, GRB7, F3, INPP4B, ECEL1P1, OR4C6, ANKRD2, JUP, TFAMP1, SAPCD2, TNFRSF21, RP11-757F18.3, HES2, CASZ1, ITPR3, PLEKHA7, OR7E96P, KRTAP9-9, RP11-465B22.3, RP11-515E23.1, TSPAN15, AC009237.16, CLDN4, FNDC11, PLEKHB2,
KLK1, UPK3B, DMPK, REEP3, OR7E149P, ZP1, RP11-885L14.1, TACSTD2, CRCT1, RP11-1223D19.6, CLSTN1, PLA2G4F, FOXJ1, ADAP1, LINC00431, ATP6V1C2, DRC10, TTC29, GPRC5B, IFNL3, NCCRP1, ARB2BP, TPRN, SHROOM3, CTB-60B18.6,
NEK11, PRSS41, GULP1, ADAM8, HLA-A, ITGB8, PLEKHM1, GDE1, TGFB3, RHOF, OR1Q1, CGB5, PFKFB2, C1orf116, ANKRD65, IFNA8, WWC1, PRSS2, SIM2, AC006262.11, SLC35F2, GHITM, LHFPL7, PLXNA1, REPIN1,
GPR39, DDR1, TRPV3, KRTAP9-4, LRWD1, TMBIM1, ZBBX, SLC35E1, AC009237.17, AC009238.7, BNIP3P3, SERPINB2, RAB11FIP1, SGPL1, MROH6, C6orf132, TMPRSS7, TM4SF1, HS3ST1, AC009237.11, ACP7, INF2, FOSL1, IL23A, LRATD2,
STX19, MUC1, TGFBRAP1, EHF, CCL22, COX6B2, RP11-365P13.6, RP11-114H23.3, ATP13A2, KLK10, CDCP1, BAIAP2L1, KRT7, MAL2, EZR, GSDMC, BUB1B-PAK6, TUBB8P11, CAMK2G, WNT7A, BMP8B, KRTAP9-2, CROCCP5, CIMIP1, C19orf33,
OSBPL3, MECOM, OR1J2, IQANK1, DUSP7, INAVA, TESMIN, IGSF9B, AC009237.2, NCDN, VPS37B, WDR38, ACTN4, BMP3, CYB561, B4GALT1, RP11-529A4.4, MYH16, IFNWP19, ARSH, RPS4XP8, SERTAD4, PEDS1, ANKRD10, CDC42BPG
